Organism: Homo sapiens
Source: miEAA, NPInter precursor

microRNAs (1):
hsa-mir-320a

microRNA set: CSNK2A2
